GO term: Golgi cisterna membrane
Species: Danio rerio
Database: Gene Ontology annotations
Description: The lipid bilayer surrounding any of the thin, flattened compartments that form the central portion of the Golgi complex.
Identifier: GO:0032580
Synonyms: Golgi apparatus cisterna membrane; Golgi stack membrane
Parent terms: is a organelle membrane; part of Golgi cisterna
Child terms with annotated genes: Golgi cis cisterna membrane (2)
Aspect: cellular component
Evidence codes: IBA biological aspect of ancestor; IEA electronic annotation

Genes annotated directly (2):
- gphra (golgi pH regulator A): is active in, IBA
- golga2 (golgin A2): is active in, IBA

Genes annotated directly: located in, IEA (49):
atp2c1 b4galnt3a b4galnt3b b4galnt4a b4galnt4b b4galt2 b4galt3 b4galt4 b4galt5 b4galt7 chpf2 chpfa chpfb csgalnact1a csgalnact1b csgalnact2 ft1 ft2 fut7 fut8a fut8b fut9b.1 fut9b.2 fut9b.3 fut9b.5
fut9b.6 galnt1 galnt2 golph3b golph3l hace1 inpp5e psenen sar1aa scfd1 si:ch1073-440p11.2 si:dkey-199f5.8 slc30a5 sort1a sort1b st3gal1 st3gal1l st3gal2 st3gal3a st3gal3b st6gal1 st6gal2a uxs1 zmp:0000001132

Further genes annotated to more specific terms (1):
slc30a7
